GOBP_REGULATION_OF_MITOCHONDRIAL_DNA_METABOLIC_PROCESS
Homo sapiens, MSigDB 2026.2.Hs, GO biological process

regulation of mitochondrial DNA metabolic process

Exact source: GO:1901858

Members (5):
- LIG3 (DNA ligase 3)
- ENDOG (endonuclease G)
- STOX1 (storkhead box 1)
- METTL4 (methyltransferase 4, N6-adenosine)
- SSBP1 (single stranded DNA binding protein 1)
